GO term: delta(3,5)-delta(2,4)-dienoyl-CoA isomerase activity
Species: Gallus gallus
Database: Gene Ontology annotations
Description: Catalysis of the reaction: a (3E,5Z)-dienoyl-CoA = a (2E,4E)-(5,6-saturated)-dienoyl-CoA.
Identifier: GO:0051750
Synonyms: delta(3,5),delta(2,4)-dienoyl-coenzyme A isomerase activity; delta3,5-delta2,4-dienoyl-CoA isomerase activity
Parent terms: is a intramolecular oxidoreductase activity, transposing C=C bonds
Aspect: molecular function
Evidence codes: IBA biological aspect of ancestor; IEA electronic annotation

Genes annotated directly (1):
- ECH1 (enoyl-CoA hydratase 1): enables, IEA; IBA
